# mesenchymal cell differentiation

Organism: Homo sapiens
Source: Harmonizome dataset GO Biological Process Annotations
Set type: biological process
Association: gene-biological process associations from curated gene annotations
Measurement: association by literature curation

The process in which a relatively unspecialized cell acquires specialized features of a mesenchymal cell. A mesenchymal cell is a loosely associated cell that is part of the connective tissue in an organism. Mesenchymal cells give rise to more mature connective tissue cell types. (Gene Ontology, GO_0048762)

Genes (23):
- AMER1 (APC membrane recruitment protein 1)
- BMP2 (bone morphogenetic protein 2)
- BMP4 (bone morphogenetic protein 4)
- BMP7 (bone morphogenetic protein 7)
- FGF10 (fibroblast growth factor 10)
- FGFR1 (fibroblast growth factor receptor 1)
- FGFR2 (fibroblast growth factor receptor 2)
- FRZB (frizzled related protein)
- HMGA2 (high mobility group AT-hook 2)
- HTR2B (5-hydroxytryptamine receptor 2B)
- ISL1 (ISL LIM homeobox 1)
- LRP6 (LDL receptor related protein 6)
- MEF2C (myocyte enhancer factor 2C)
- OSR1 (odd-skipped related transcription factor 1)
- PAX2 (paired box 2)
- SIX2 (SIX homeobox 2)
- SMAD4 (SMAD family member 4)
- STAT1 (signal transducer and activator of transcription 1)
- TCF21 (transcription factor 21)
- TGFBR1 (transforming growth factor beta receptor 1)
- WNT10A (Wnt family member 10A)
- WNT4 (Wnt family member 4)
- WWTR1 (WW domain containing transcription regulator 1)

Link: http://amigo.geneontology.org/amigo/term/GO:0048762
